Disease: Autosomal recessive spastic paraplegia type 14
Species: Homo sapiens
Database: Orphanet rare diseases and associated genes
Description: Autosomal recessive spastic paraplegia type 14 is a rare, complex hereditary spastic paraplegia characterized by adulthood-onset of slowly progressive spastic paraplegia of lower limbs presenting with spastic gait, hyperreflexia, and mild lower limb hypertonicity associated with mild intellectual disability, visual agnosia, short and long-term memory deficiency and mild distal motor neuropathy. Bilateral pes cavus and extensor plantar responses are also associated.
Identifier: ORPHA:100995
Parent terms: is a Pure or complex autosomal recessive spastic paraplegia

Associated genes (1):
- SPG14 (spastic paraplegia 14 (autosomal recessive)): disease-causing germline mutation(s)
